# transgelin

Organism: Homo sapiens
Source: Harmonizome dataset GeneRIF Biological Term Annotations
Set type: biological term
Association: gene-biological term associations from literature-supported statements describing functions of genes
Measurement: association by literature curation

Genes (8):
- APBB1 (amyloid beta precursor protein binding family B member 1)
- AR (androgen receptor)
- CCN2 (cellular communication network factor 2)
- EPAS1 (endothelial PAS domain protein 1)
- TAGLN (transgelin)
- TAGLN2 (transgelin 2)
- TGFB1 (transforming growth factor beta 1)
- TP53 (tumor protein p53)
